# PMC6547541-13059 2019 1713 MOESM2 ESM.xlsx-PageRank UP-Unnamed 50

Organism: Homo sapiens
Source: Enrichr library Rummagene signatures
Set type: gene sets mined from supplementary tables of open-access papers
Resource: https://rummagene.com/

Labelled up (14):
- NEUROD1 (neuronal differentiation 1)
- NR6A1 (nuclear receptor subfamily 6 group A member 1)
- OSR2 (odd-skipped related transciption factor 2)
- SLIT3 (slit guidance ligand 3)
- SRF (serum response factor)
- TBL1X (transducin beta like 1 X-linked)
- TBL1Y (transducin beta like 1 Y-linked)
- TCF21 (transcription factor 21)
- TRIM6 (tripartite motif containing 6)
- TWIST1 (twist family bHLH transcription factor 1)
- TXK (TXK tyrosine kinase)
- TXN (thioredoxin)
- USP2 (ubiquitin specific peptidase 2)
- ZFP36L2 (ZFP36 like 2 zinc finger CCCH-type)

Study: PMC6547541
